Organism: Mus musculus
Source: miEAA, GO Annotations indirect mature

microRNAs (40):
- mmu-miR-200a-3p
- mmu-miR-883b-5p
- mmu-miR-1952
- mmu-miR-329-3p
- mmu-miR-15a-5p
- mmu-miR-5098
- mmu-miR-125b-5p
- mmu-miR-1943-5p
- mmu-miR-146b-5p
- mmu-miR-1a-3p
- mmu-miR-324-3p
- mmu-miR-204-5p
- mmu-miR-133a-3p
- mmu-miR-466i-3p
- mmu-miR-17-5p
- mmu-miR-301b-3p
- mmu-miR-181a-5p
- mmu-miR-34a-5p
- mmu-miR-149-5p
- mmu-miR-181b-5p
- mmu-miR-362-3p
- mmu-miR-3473a
- mmu-miR-26a-5p
- mmu-miR-425-5p
- mmu-miR-138-5p
- mmu-miR-217-5p
- mmu-miR-9-5p
- mmu-miR-22-3p
- mmu-miR-664-3p
- mmu-miR-511-5p
- mmu-miR-29b-3p
- mmu-miR-3473c
- mmu-miR-195a-5p
- mmu-miR-340-5p
- mmu-miR-185-5p
- mmu-miR-7b-5p
- mmu-miR-105
- mmu-miR-882
- mmu-miR-129-5p
- mmu-miR-199a-5p

microRNA set: positive regulation of heart rate (GO:0010460)
